pyrimidine deoxyribonucleotide biosynthetic process
Drosophila melanogaster, Gene Ontology annotations

The chemical reactions and pathways resulting in the formation of a pyrimidine deoxyribonucleotide, a compound consisting of nucleoside (a pyrimidine base linked to a deoxyribose sugar) esterified with a phosphate group at either the 3' or 5'-hydroxyl group of the sugar.

Identifier: GO:0009221
Synonyms: pyrimidine deoxyribonucleotide anabolism; pyrimidine deoxyribonucleotide biosynthesis; pyrimidine deoxyribonucleotide formation; pyrimidine deoxyribonucleotide synthesis
Parent terms: is a pyrimidine nucleotide biosynthetic process; is a pyrimidine deoxyribonucleotide metabolic process; is a 2'-deoxyribonucleotide biosynthetic process
Child terms with annotated genes: dUMP biosynthetic process (2); dUDP biosynthetic process (1); dTMP biosynthetic process (2); dTDP biosynthetic process (1); dTTP biosynthetic process (2)
Aspect: biological process
Evidence codes: IEA electronic annotation

Genes annotated directly (1):
- dUTPase (Deoxyuridine triphosphatase): involved in, IEA

Further genes annotated to more specific terms (3):
CG5757 CG6951 Ts
